Increased Hematocrit MP:0002608
Mus musculus, Enrichr library MGI Mammalian Phenotype Level 4 2024

Set type: genes associated with a phenotype
Resource: http://www.informatics.jax.org/

Genes (107):
Kcnj1 Dctn5 Sytl1 Adamts18 Tmcc2 Emc6 Adcy3 Clec10a Aqp2 Egln1 Stau2 Oscp1 Clpp Rd3 Mybbp1a Vhl Edn2 Casr Npr3 Myh1 Kit Tafa4 Phkg2 Csf3 Atp6v0b
Hmgb3 Tmem72 Clstn1 Tmpo Gpx7 Kcne1 Fes Slc40a1 Bbs5 Cog2 Abca6 Tcaf2 Ube3a Cib1 Cldn7 Cyb561 Ablim3 Tnfsf18 Rnf43 Mb Angel1 Abca8b Eme1 Bpgm Pik3c2a
U2surp Chn1 Bsnd Epor Svep1 Cfb Bcl2l12 Dcdc2b Lcn2 Thra Ctss Ap4m1 Akap10 Avpr2 Ucp1 Jak2 Dock10 Fam163a Tbc1d4 Pdpr Iars2 Ydjc Dkk3 Gpr183 Sspn
Arhgef1 Cpe C1ql4 Lyplal1 Rad18 Rxfp2 Ap4e1 Snx5 Appl1 Epas1 Tppp Trpc2 Appl2 Ifi204 Asb10 Rad1 Nr3c2 Lepr Pi4ka Il24 Lrrc4b Stk39 Slc12a1 Ifng Itgb5
Lpcat2 Hmcn2 Kcnn4 Lmod3 Ttc39c Ccdc66 Pm20d1
